pharyngeal arch 1
Danio rerio, Alliance of Genome Resources curated wild-type expression

The first pharyngeal arch, also known as the mandibular arch, forms the jaw. The first pharyngeal arch gives rise to elements of the jaw, with the most anteriorly positioned cranial neural crest cells contributing to mandibular arch structures, including Meckel's and palatoquadrate cartilages that constitute the lower and upper jaw respectively.

Identifier: ZFA:0001612
Synonyms: mandibular arch; visceral arch 1
Parent terms: is a pharyngeal arch
Child terms with annotated genes: mandibular muscle (62); mandibular arch skeleton (250); aortic arch 1 (13)
Aspect: zebrafish anatomy

Genes expressed here (86):
- foxf2a (forkhead box F2a): (Pharyngula:Prim-25, RNA in situ) PMID:29777011
- mmp11b (matrix metallopeptidase 11b): (Larval:Day 4, immunohistochemistry) PMID:31816958; (Larval:Protruding-mouth, immunohistochemistry) PMID:31816958; 2 more
- wnt9b (wingless-type MMTV integration site family, member 9B): (Hatching:Long-pec, RNA in situ) PMID:21093584
- nr2f1a (nuclear receptor subfamily 2, group F, member 1a): (Pharyngula:Prim-25, RNA in situ) PMID:29358039; (Hatching:Long-pec, RNA in situ) PMID:29358039; 1 more
- barx1 (BARX homeobox 1): (Pharyngula:Prim-5, RNA in situ) PMID:27058748; (Hatching:Long-pec, RNA in situ) PMID:35358504; 6 more
- six1b (SIX homeobox 1b): (Pharyngula:Prim-25, RNA in situ) PMID:19409884; (Pharyngula:Prim-15, RNA in situ) PMID:19409884
- ccn2a (cellular communication network factor 2a): (Larval:Day 4, RNA in situ) PMID:20503371
- myod1 (myogenic differentiation 1): (Pharyngula:Prim-15, RNA in situ) PMID:19409884
- chrna4b (cholinergic receptor, nicotinic, alpha 4b): (Pharyngula:Prim-5, RNA in situ) PMID:19301390
- adcyap1a (adenylate cyclase activating polypeptide 1a): (Hatching:Long-pec, RNA in situ) PMID:12483690; (Pharyngula:Prim-15, RNA in situ) PMID:12483690
- dlx1a (distal-less homeobox 1a): (Larval:Day 4, RNA in situ) PMID:16509892
- etv5b (ETS variant transcription factor 5b): (Pharyngula:Prim-5, RNA in situ) PMID:23992145
- fli1 (Fli-1 proto-oncogene, ETS transcription factor): (Pharyngula:Prim-5, RNA in situ) PMID:22589745
- rmrp: (Hatching:Pec-fin, RNA in situ) PMID:31237961
- alx4a (ALX homeobox 4a): (Hatching:Long-pec, RNA in situ) PMID:23059813
- loxl3b (lysyl oxidase like 3b): (Hatching:Long-pec, RNA in situ) PMID:21244857
- hand2 (heart and neural crest derivatives expressed 2): (Pharyngula:Prim-5, RNA in situ) PMID:10934026; (Pharyngula:Prim-15, RNA in situ) PMID:21073867; 9 more
- myf5 (myogenic factor 5): (Pharyngula:Prim-5, RNA in situ) PMID:19409884
- foxc1a (forkhead box C1a): (Pharyngula:High-pec, RNA in situ) PMID:29777011; (Pharyngula:Prim-25, RNA in situ) PMID:29777011; 2 more
- edn1 (endothelin 1): (Pharyngula:Prim-15, RNA in situ) PMID:29358039; (Pharyngula:Prim-5, RNA in situ) PMID:10934026; 6 more
- dlx2a (distal-less homeobox 2a): (Pharyngula:Prim-15, RNA in situ) PMID:29777011; (Pharyngula:Prim-15, RNA in situ) PMID:12588851; 42 more
- epha4b (eph receptor A4b): (Pharyngula:Prim-15, RNA in situ) PMID:10934026
- jam2b (junctional adhesion molecule 2b): (Hatching:Long-pec, RNA in situ) PMID:22815827
- pax9 (paired box 9): (Hatching:Long-pec, RNA in situ) PMID:35358504
- shox (shox homeobox): (Hatching:Long-pec, RNA in situ) PMID:25483930
- alx1 (ALX homeobox 1): (Hatching:Long-pec, RNA in situ) PMID:23059813
- dlx3b (distal-less homeobox 3b): (Hatching:Long-pec, RNA in situ) PMID:23667588; (Pharyngula:Prim-25, RNA in situ) PMID:20431122; 3 more
- sox9a (SRY-box transcription factor 9a): (Larval:Protruding-mouth, RNA in situ) PMID:21093584; (Hatching:Pec-fin, RNA in situ) PMID:19948063; 14 more
- dlx5a (distal-less homeobox 5a): (Pharyngula:Prim-25, RNA in situ) PMID:29358039; (Pharyngula:Prim-25, RNA in situ) PMID:20431122; 4 more
- hoxb3a (homeobox B3a): (Pharyngula:Prim-5, RNA in situ) PMID:23667588
- sox10 (SRY-box transcription factor 10): (Hatching:Long-pec, RNA in situ) PMID:24040141
- sulf1 (sulfatase 1): (Hatching:Pec-fin, RNA in situ) PMID:20981828
- twist1a (twist family bHLH transcription factor 1a): (Hatching:Long-pec, RNA in situ) PMID:23165295
- irf6 (interferon regulatory factor 6): (Larval:Protruding-mouth, RNA in situ) PMID:26030420
- lhx6a (LIM homeobox 6a): (Hatching:Long-pec, RNA in situ) PMID:35358504; (Pharyngula:Prim-25, RNA in situ) PMID:35358504
- irs1 (insulin receptor substrate 1): (Pharyngula:Prim-5, RNA in situ) PMID:29390112
- ret (ret proto-oncogene receptor tyrosine kinase): (Pharyngula:Prim-15, RNA in situ) PMID:21490065
- th (tyrosine hydroxylase): (Hatching:Long-pec, immunohistochemistry) PMID:10191060
- cdk5rap3 (CDK5 regulatory subunit associated protein 3): (Larval:Day 4, RNA in situ) PMID:21523853; (Larval:Day 5, RNA in situ) PMID:21523853
- grem2b (gremlin 2, DAN family BMP antagonist b): (Segmentation:20-25 somites, RNA in situ) PMID:23223679
- prickle1b (prickle homolog 1b): (Pharyngula:Prim-5, RNA in situ) PMID:30721665
- gsc (goosecoid): (Pharyngula:Prim-15, RNA in situ) PMID:12702667; (Hatching:Long-pec, RNA in situ) PMID:7600961; 2 more
- hapln1a (hyaluronan and proteoglycan link protein 1a): (Pharyngula:Prim-15, RNA in situ) PMID:19267601
- pou3f3b (POU class 3 homeobox 3b): (Hatching:Long-pec, RNA in situ) PMID:32958671; (Pharyngula:Prim-25, RNA in situ) PMID:32958671
- gfra3 (GDNF family receptor alpha 3): (Larval:Day 5, RNA in situ) PMID:21490065; (Pharyngula:Prim-15, RNA in situ) PMID:21490065
- en2a (engrailed homeobox 2a): (Pharyngula:Prim-15, RNA in situ) PMID:12588851
- faf1 (Fas associated factor 1): (Hatching:Long-pec, RNA in situ) PMID:21295280
- prickle1a (prickle homolog 1a): (Pharyngula:Prim-5, RNA in situ) PMID:30721665
- mkxa (mohawk homeobox a): (Hatching:Long-pec, immunohistochemistry) PMID:20014404
- runx2b (RUNX family transcription factor 2b): (Hatching:Long-pec, RNA in situ) PMID:23209659; (Larval:Protruding-mouth, RNA in situ) PMID:19948063
- nr2f2 (nuclear receptor subfamily 2, group F, member 2): (Pharyngula:Prim-15, RNA in situ) PMID:29358039; (Hatching:Long-pec, RNA in situ) PMID:29358039; 1 more
- foxl1 (forkhead box L1): (Pharyngula:Prim-25, RNA in situ) PMID:29777011
- nr2f1b (nuclear receptor subfamily 2, group F, member 1b): (Pharyngula:Prim-15, RNA in situ) PMID:29358039; (Hatching:Long-pec, RNA in situ) PMID:29358039; 1 more
- nkx3-2 (NK3 homeobox 2): (Pharyngula:Prim-15, RNA in situ) PMID:12588851; (Pharyngula:Prim-15, RNA in situ) PMID:15128673; 10 more
- lhx8a (LIM homeobox 8a): (Hatching:Long-pec, RNA in situ) PMID:35358504
- hmx1 (H6 family homeobox 1): (Hatching:Long-pec, RNA in situ) PMID:23068565
- foxd1 (forkhead box D1): (Pharyngula:Prim-25, RNA in situ) PMID:29777011; (Pharyngula:Prim-15, RNA in situ) PMID:29777011
- foxd2 (forkhead box D2): (Pharyngula:Prim-25, RNA in situ) PMID:29777011; (Hatching:Long-pec, RNA in situ) PMID:29777011; 1 more
- artnb (artemin b): (Hatching:Long-pec, RNA in situ) PMID:21490065; (Larval:Protruding-mouth, RNA in situ) PMID:21490065
- dkk1b (dickkopf WNT signaling pathway inhibitor 1b): (Pharyngula:Prim-5, RNA in situ) PMID:25058015
- satb2 (SATB homeobox 2): (Hatching:Pec-fin, RNA in situ) PMID:21089028; (Pharyngula:Prim-15, RNA in situ) PMID:21089028; 3 more
- wnt9a (wingless-type MMTV integration site family, member 9A): (Hatching:Long-pec, RNA in situ) PMID:21093584
- kdm6a (lysine demethylase 6A): (Pharyngula:Prim-5, RNA in situ) PMID:23354975; (Larval:Protruding-mouth, RNA in situ) PMID:23354975; 1 more
- snai1a (snail family zinc finger 1a): (Pharyngula:Prim-25, RNA in situ) PMID:8306883; (Hatching:Pec-fin, RNA in situ) PMID:8306883; 1 more
- bmp5 (bone morphogenetic protein 5): (Larval:Day 4, RNA in situ) PMID:27790787
- brpf1 (bromodomain and PHD finger containing, 1): (Larval:Protruding-mouth, RNA in situ) PMID:18469222; (Pharyngula:Prim-5, RNA in situ) PMID:18469222
- ednraa (endothelin receptor type Aa): (Pharyngula:Prim-15, RNA in situ) PMID:29358039
- foxc1b (forkhead box C1b): (Pharyngula:Prim-25, RNA in situ) PMID:29777011; (Pharyngula:Prim-15, RNA in situ) PMID:29777011
- fgfr3 (fibroblast growth factor receptor 3): (Hatching:Pec-fin, RNA in situ) PMID:32641982
- ednrab (endothelin receptor type Ab): (Pharyngula:Prim-15, RNA in situ) PMID:29358039
- tcf21 (transcription factor 21): (Pharyngula:Prim-15, RNA in situ) PMID:18338789
- prrx1b (paired related homeobox 1b): (Pharyngula:Prim-25, RNA in situ) PMID:29358039
- sulf2b (sulfatase 2b): (Hatching:Pec-fin, RNA in situ) PMID:20981828
- foxf2b (forkhead box F2b): (Pharyngula:Prim-25, RNA in situ) PMID:29777011
- col2a1a (collagen, type II, alpha 1a): (Larval:Day 4, RNA in situ) PMID:23667588; (Larval:Protruding-mouth, RNA in situ) PMID:19948063; 4 more
- dlx6a (distal-less homeobox 6a): (Pharyngula:Prim-25, RNA in situ) PMID:29358039; (Pharyngula:Prim-25, RNA in situ) PMID:20431122; 3 more
- jag1b (jagged canonical Notch ligand 1b): (Pharyngula:Prim-25, RNA in situ) PMID:27058748; (Pharyngula:Prim-25, RNA in situ) PMID:29358039
- gli1 (GLI family zinc finger 1): (Hatching:Long-pec, RNA in situ) PMID:27488927
- foxf1 (forkhead box F1): (Pharyngula:Prim-25, RNA in situ) PMID:29777011
- sox9b (SRY-box transcription factor 9b): (Hatching:Long-pec, RNA in situ) PMID:24040141; (Hatching:Long-pec, RNA in situ) PMID:19948063; 1 more
- tbx2a (T-box transcription factor 2a): (Pharyngula:Prim-5, RNA in situ) PMID:24130849
- nr2f5 (nuclear receptor subfamily 2, group F, member 5): (Pharyngula:Prim-25, RNA in situ) PMID:29358039; (Pharyngula:Prim-15, RNA in situ) PMID:29358039; 1 more
- emx2 (empty spiracles homeobox 2): (Pharyngula:Prim-25, RNA in situ) PMID:28705894
- msx1a (muscle segment homeobox 1a): (Pharyngula:Prim-25, RNA in situ) PMID:29777011; (Pharyngula:Prim-5, RNA in situ) PMID:10934026
- tbx15 (T-box transcription factor 15): (Pharyngula:Prim-5, RNA in situ) PMID:12175500
- l1camb (L1 cell adhesion molecule, paralog b): (Pharyngula:Prim-15, RNA in situ) PMID:21073867

Further genes annotated to more specific terms (277):
plod1a, fgfr4, ugdh, dll4, ptp4a3a, ptch1, bmp2b, sgms2b, pdlim3b, acana, sost, bdnf, fgfr2, zfp36l2, fam20b, cacnb4b, loxa, jun, sec24d, bmper, col11a2, tbx1, msc, unc45b, fgf8a,
lgr6, ran, lgr4, pappa2, disc1, osr1, grna.2, nos2b, osr2, lepr, arl13a, matn4, smyhc1l, dlx4b, vcanb, gspt1l, myl2a, ctnnd1, pdlim7, runx2a, shha, nr5a2, tln1, cald1b, pcdh18b,
zfhx3b, bcl2l1, myo1hb, thraa, mych, pdlim5a, gria4b, tnnt3b, frzb, scpp1, cyp26a1, plcb3, col11a1b, clcn7, csnk1a1, chrd, bmp4, jak2b, myhz1.1, myha, col9a2, sec61a1a, cyp26c1, ccn2b, ihha,
tgfbi, mir133b, tnni4b.2, bmp3, dcn, mb, vdra, npnta, myhz1.2, notch2, rpe65b, uxs1, dlx4a, smo, ucmab, polr1c, iqgap1, evplb, pcna, myo1ha, myhz2, fosab, ddit3, bbc3, frk,
tnnc1b, pitx2, hey2, adam12b, msmo1, chsy1, flt1, apobec2a, cacna1c, mdga2a, mef2cb, vgll4l, pitx3, fadd, cd36, esrp1, adgrg6, sp7, zfhx4, lbx1a, pdlim3a, nectin1a, lbx2, thrab, tshz1,
tie1, xylt1, acvrl1, matn1, fbln2, rbm24a, mef2ca, scxb, fgf3, trpv4, scpp9, sparc, tcf7, tfap2b, tnni2a.4, dact1, smyhc1, fgf20a, actn2b, ttn.2, nap1l1, cdkn1a, ctsk, mmp14a, srfa,
pdlim4, tbx22, pthlha, neo1a, desmb, fgf10a, gdf5, rspo3, col11a1a, phf8, pappaa, grip2b, scpp5, shhb, fbln8, gpatch3, s100a10b, myog, smyhc3, hspb1, nkx2-3, mdm2, linc-csnk1a1, myhc4, cd248b,
mab21l2, col22a1, plxnb2a.1, cyp26b1, snapc4, fjx1, chst6, nfybb, sod3b, sema3aa, odam, sema3d, pmaip1, dlx2b, gdf6a, igf3, sox7, fosl2, fbln7, casr, mecp2, axin2, plod2, desma, fgfr1a,
rltgr, abraa, gnav1, dchs2, f10, gli2a, fzd7a, tgfb2, col1a2, erg, col15a1b, dym, ltbp1, smyhc2, tnni1b, barx2, arnt2, wnt5b, nectin1b, tnnt3a, ahr2, tp53, crabp2a, tnmd, actn3a,
homer1b, mgp, en2b, bglap, sgcd, tnnt2c, col8a1a, actn3b, fgfrl1a, wu:fb81g07, aldh1a2, rbm24b, tnfrsf1b, vwa1, hey1, spp1, creb3l2, hdac4, sema3e, htr2b, sbf1, gata3, hhip, fat3a, thbs4b,
ptch2, adamts15a, col1a1a, pitx1, wnt11f2, scxa, limk2, tfeb, cxcr4a, ptgdsb.1, sb:cb67, efnb2a, cnmd, ptprb, rspo2, col5a1, cdh5, mcf2la, panx3, col6a1, sesn1, foxq1b, dnajc3a, zfp36l1a, tgfb3,
col10a1a, hspa5
